primary ciliary dyskinesia 26
Danio rerio, Alliance of Genome Resources disease annotations

A primary ciliary dyskinesia that is characterized by autosomal recessive inheritance with inner and outer dynein arm defect, neonatal respiratory distress, recurrent upper and lower airway disease, bronchiectasis, and variable occurence of laterality defects and has material basis in homozygous or compound heterozygous mutation in the C21ORF59 gene on chromosome 21q22.

Identifier: DOID:0110627
Synonyms: CFAP298-RELATED DISORDERS; CILD26; primary ciliary dyskinesia 26 with or without situs inversus
Parent terms: is a primary ciliary dyskinesia
Evidence codes: IEA electronic annotation

Associated genes (1):
- cfap298 (cilia and flagella associated protein 298): implicated via orthology, IEA based on CFAP298 (Hsa)
